Organism: Danio rerio
Source: ZFIN single-gene phenotypes, by affected structure or process
Aspect: zebrafish anatomy

Genes whose perturbation gives this phenotype (10):
- fgf8a (fibroblast growth factor 8a): (decreased size) fgf8a<ti282a/ti282a> ZDB-PUB-070711-33
- glis3 (GLIS family zinc finger 3): (decreased volume) AB + MO2-glis3 ZDB-PUB-191206-9; (absent) AB + MO2-glis3 ZDB-PUB-191206-9
- hand2 (heart and neural crest derivatives expressed 2): (decreased size) hand2<c99/c99> ZDB-PUB-070711-33
- jag1b (jagged canonical Notch ligand 1b): (malformed) WT + MO3-jag1b ZDB-PUB-121005-12
- mib1 (MIB E3 ubiquitin protein ligase 1): (disorganized) mib1<ta52b/ta52b> ZDB-PUB-121005-12; (increased size) mib1<ta52b/ta52b> ZDB-PUB-121005-12; (increased volume) mib1<ta52b/ta52b> ZDB-PUB-121005-12; 3 more
- nkx2.4b (NK2 homeobox 4b): (absent) nkx2.4b<zd20/zd20> ZDB-PUB-200710-23
- ntn1a (netrin 1a): (mislocalised) s843Tg; ulb1Tg + MO2-ntn1a ZDB-PUB-141030-1; (morphology) WT + MO2-ntn1a ZDB-PUB-141030-1; (distended) s843Tg; ulb1Tg + MO2-ntn1a ZDB-PUB-141030-1; 1 more
- thrb: (increased size) AB + MO4-thrb ZDB-PUB-160124-1
- unm_m1187: (physical object quality) unm_m1187<m1187/m1187> ZDB-PUB-100210-1
- wwtr1 (WW domain containing transcription regulator 1): (increased amount) WT + MO1-wwtr1 ZDB-PUB-151021-16

Phenotype: thyroid primordium
Portion of tissue part of the pharyngeal endoderm that is fated to become thyroid follicle.
Identifier: ZFA:0001081
Synonyms: thyroid primordia
Parent terms: is a anatomical entity; is a portion of tissue; part of endocrine system
